rickets
Homo sapiens, Alliance of Genome Resources disease annotations

A bone remodeling disease that has material basis in impaired mineralization or calcification of bones before epiphyseal closure due to deficiency or impaired metabolism of vitamin D, phosphorus or calcium which results in softening and deformity located in bone.

Identifier: DOID:10609
Synonyms: active rickets; rachitis; vitamin D hydroxylation-deficient rickets
Parent terms: is a bone remodeling disease; is a calcium metabolism disease; is a Metabolic Bone Diseases; is a Vitamin D Deficiency
Child terms with annotated genes: vitamin D-dependent rickets (5); osteomalacia (4); renal osteodystrophy (1); Hypophosphatemic Rickets (7)
Evidence codes: IAGP association of genotype and phenotype; IEA electronic annotation

Associated genes (7):
- CYP27B1 (cytochrome P450 family 27 subfamily B member 1): implicated via orthology, IEA based on Cyp27b1 (Mmu) | implicated, IAGP PMID:9486994
- ALPG (alkaline phosphatase, germ cell): implicated via orthology, IEA based on PHO8 (Sce)
- VDR (vitamin D receptor): implicated via orthology, IEA based on Vdr (Mmu) | implicated, IAGP PMID:2849209
- ALPL (alkaline phosphatase, biomineralization associated): implicated via orthology, IEA based on PHO8 (Sce)
- ALPP (alkaline phosphatase, placental): implicated via orthology, IEA based on PHO8 (Sce)
- ALPI (alkaline phosphatase, intestinal): implicated via orthology, IEA based on PHO8 (Sce)
- FAM20C (FAM20C golgi associated secretory pathway kinase): implicated via orthology, IEA based on Fam20c (Mmu)

Further genes annotated to more specific terms (10):
CLCN5 CXCL8 CYP2R1 CYP3A4 DMP1 FGF23 PHEX PTH SLC34A1 SLC34A3
